Transcription factor: ZNF24 (zinc finger protein 24)
Species: Homo sapiens
Database: ChEA3 tissue library, lung
Content: genes co-expressed with the factor in samples of this tissue

Co-expressed genes (300):
GABPA, BCLAF1, CGGBP1, H3-3A, SMAD4, RAP2A, DDX6, HMGB3P10, DLX5, DCP2, IKZF5, EIF4EBP2, HNRNPDL, TUBB2B, KIDINS220, APPL1, RMND5A, TXNDC16, LATS1, ADD3, PJA2, PRKAR1A, MATR3, RNF38, DYRK1A,
LRIT3, ZNF285BP, CELF2, FBXL3, ZNF33A, SETD2, POGK, OR2H5P, AC017104.4, PDIK1L, SF3B1, RPRD1A, MBNL3, DOK6, MREGP1, PUM2, ARPP19, TMSB15A, EPB41, ZBTB44, CCP110, SERINC1, SCYL2, CCSAP, HOXD13,
PHF3, VPS36, HNRNPA1, MIER1, CADM1, DESI2, BICRAL, RP4-597N16.1, PHB1P6, MIER3, RP11-325P15.1, WAPL, KLHL24, PPM1A, CDC42, DDX17, SERTM1, ZBTB14, MORC3, FEM1B, RP1-101K10.4, ARL5A, PNRC2, MTURN, ZNF33B,
SMARCA5, RCOR3, SOS1, ZC3H11A, UFL1, SACM1L, PCMTD2, ZBTB6, TOP2B, EFCAB14, DOP1A, SH3GLB1, VEZF1, MANEA, AP002530.2, DCAF5, SRSF11, PBRM1, C1orf198, YPEL2, PHIP, CCDC186, BNIP2, MSL2, TIA1,
ZNF510, DCAF12L1, RFX3, ZDHHC20, RBM26, SLC40A1, CASP3, ETNK1, ZNF664, SAP30L, SRP9, RP4-612B18.3, KCNMB2, AP001331.1, ZMYND11, PHF10, TNKS2, UBR2, GUCY1A1, RBL2, TNRC6C, ZMYM2, HMGN1P13, LCOR, SPIN1,
RPS15AP36, LIG4, C22orf31, UBL3, RNF144A, SPMIP10, AL022345.7, MAPK4, GSK3B, EIF3KP1, TMEM183AP1, ABLIM1, ITM2B, MBNL1, AC090286.2, TAB2, MAN1A1, C1orf21, KCTD12, FUBP1, ZNF678, RO60, CDKN2AIP, ZNF644, CDKN1B,
ZNF519P4, KAT6B, MIB1, CPNE3, RYBP, XRN1, SP4, SENP6, RP5-1099C19.2, NCOA2, ATXN7L3B, PPP4R3B, RP11-1021O19.2, NEK7, IFIT5, NFYB, FNBP1L, TARDBP, ARPC5, KIAA0408, C2CD5, VPS4B, HIPK3, PDS5B, GNAQ,
RP11-488L18.6, LNX1, NEBL, NDUFA5, NCOA1, ZKSCAN8, ARID4B, CASD1, PHB1P5, PPP2R5A, LGALS8, LIFR, PIK3CA, RNF138, LMBRD1, H2BW2, OXR1, HELT, KIAA1143, ZNF704, MARCHF6, CREB1, SLC25A36, ZNF654, RC3H1,
GPBP1, FAM217B, USP47, AMBN, MEAF6, PPIG, DNAJB14, TRAPPC8, ROCK1, CCNJ, ZNF776, ST6GAL1, PPP1R12A, QKI, SLK, ATF2, LYSMD3, TRMT13, TCF4, CALM1, C5orf24, SMARCA2, KIAA0232, KLF12, HNRNPA3,
KMT5B, SMAD9, ARHGEF6, NUCKS1, PROX1, ZFP3, RAP1A, PCGF5, MEF2A, PPP1CB, CLCP2, NAB1, SLAIN1, NKAIN2, GS1-304P7.1, ITSN2, HELZ, AQP4, LRRCC1, OSBPL8, ACADM, PRKACB, FYTTD1, ZHX1, PPP4R2,
SLAIN2, EPM2AIP1, KCNT2, SP1, KRT28, GPD1L, PCM1, SETBP1, ZDHHC17, EID1, FDPSP8, GPC3, DACH1, HNRNPR, POU4F3, VN1R11P, BMP5, AFTPH, EPS15, MAPRE2, SELENOP, CNTRL, FAM169A, LNPEP, CCNT2,
ARB2A, UBE2J1, RAB6A, C6orf62, BTN3A1, FBXL5, DPP8, MPP7, CCDC82, WDR82, MOB1A, TAPT1, ZNF25, CDH12P2, SCP2, RBMXL1, KMT2E, RAVER2, FOXD4L6, ARRDC3, AKAP11, MBTD1, TADA1, GHRH, PPP6C
